Organism: Homo sapiens
Source: Enrichr library Orphanet Augmented 2021
Set type: genes associated with a disease
Resource: http://www.orphadata.org/

Genes (101):
ABCA4, ACSS3, ACTC1, ADAMTS12, AFAP1L1, ANO2, AOX1, ART5, ASAP3, ASS1, AXL, C13orf42, C1S, CALD1, CAPN6, CAVIN3, CCN1, CCN2, CDC14B, CDO1, CHRDL2, CLCNKA, CLCNKB, CLDN6, CNN1,
COL1A1, COL4A2, CPS1, CPZ, CSH1, CYP11A1, DACT2, DENND2B, EGFLAM, F10, FBLN1, FERMT2, FST, FXYD1, FZD4, GABRE, GH2, GJA5, GPR78, HSPB2, HSPB6, HSPB7, HSPB8, IGF2, INHA,
IP6K3, ISLR, JPH2, KANK4, LEFTY2, LIFR, MASP1, MPDZ, MRGPRF, MYL3, MYL9, NPR1, OBSL1, OPTC, PAGE4, PAPPA, PAPPA2, PCOLCE, PDGFRB, PHYHD1, PKDCC, PLPP3, PPP1R3C, PRSS45P, PRSS50,
PTH1R, RARRES2, RASL12, RBPMS, RBPMS2, RGL3, RGN, SHBG, SLC22A3, SLC38A4, SOD3, SORBS2, SVEP1, SYDE1, SYPL2, TEAD3, TEK, THPO, TIMP4, TMEM200B, TMEM37, TPM2, TPPP2, TRABD2B, XAGE2,
XAGE3

Gene list: Inherited isolated adrenal insufficiency due to partial CYP11A1 deficiency ORPHA:289548
